Organism: Homo sapiens
Source: Orphanet rare diseases and associated genes

Associated genes (1):
- LYZ (lysozyme): disease-causing germline mutation(s), PMID:11849445 PMID:12675840

Disease: ALys amyloidosis
A rare, hereditary amyloidosis with primary renal involvement characterized by amyloid deposition in the kidney glomeruli and medulla, gastrointestinal tract, liver, spleen and slow disease progression. Symptoms and signs include nausea, vomiting, dyspepsia, gastritis, gastrointestinal hemorrhage, abdominal pain, hepatic rupture, sicca syndrome, purpura and petechiae, lymphadenopathy and renal dysfunction.
Identifier: ORPHA:93561
Parent terms: is a Hereditary amyloidosis with primary renal involvement
